Organism: Homo sapiens
Source: miEAA, NPInter mature

microRNAs (1):
hsa-miR-503-3p

microRNA set: CUZD1
